# glycoside catabolic process (GO:0016139)

Organism: Caenorhabditis elegans
Source: WormEnrichr library Coexpression Predicted GO Biological Process 2018
Set type: genes predicted for the term from their co-expression with genes already linked to it

Genes (158):
slo-1, tmem-135, F11F1.1, ace-2, hif-1, hgo-1, dys-1, dhcr-24, sdha-1, gon-2, dnj-7, ptr-1, atgp-1, B0303.11, egl-44, gon-1, ZC190.4, unc-44, alp-1, zfh-2, pxn-2, mans-2, deb-1, uggt-1, rbc-1,
nid-1, unc-33, gid-2, kcc-1, daf-8, mrp-1, K02F3.2, tln-1, smp-2, pbo-4, eff-1, acy-3, snx-17, grh-1, unc-83, ncr-1, him-4, bre-1, unc-70, unc-68, cdh-3, nhx-8, lrp-1, ttm-5, unc-53,
acox-1.4, egl-15, pezo-1, lrk-1, Y38F2AR.12, nhx-9, F54D1.6, dpy-31, pgp-3, jac-1, zoo-1, zipt-2.1, AC3.5, exc-7, pck-2, inx-16, dhs-28, uig-1, col-76, tag-123, nhl-1, cpt-4, vglu-2, nhx-4, phy-2,
egl-19, C14H10.3, gly-5, rrc-1, F10D7.3, let-4, let-805, vab-19, kcc-2, exc-5, eef-1A.2, apa-2, sulp-8, gcp-2.1, C37C3.2, egl-8, adt-2, dpyd-1, dre-1, gas-1, cysl-1, shn-1, prx-5, spon-1, gba-1,
pod-2, acox-1.6, let-2, ikb-1, hlb-1, pat-12, nep-2, ptr-4, unc-52, klf-1, lin-2, dcar-1, ctl-2, mlk-1, spl-3, dep-1, pat-2, mig-6, rig-6, plx-2, C38H2.2, hacl-1, syg-1, cdf-2, par-1,
apy-1, mca-3, blmp-1, ace-1, tub-2, ver-3, K02G10.5, bli-3, soc-2, kynu-1, uso-1, nhr-8, mdt-15, mnr-1, itr-1, B0198.3, C14B9.2, hgap-2, vab-10, sup-37, cpna-1, dpy-2, eps-8, unc-82, F43B10.1,
bar-1, lin-18, T04B8.5, C05C8.7, unc-116, emb-9, acn-1, fut-8
